Disease: Fanconi-Bickel syndrome
Species: Danio rerio
Database: Alliance of Genome Resources disease annotations
Description: A glucose metabolism disease characterized by hepatorenal glycogen accumulation, proximal renal tubular dysfunction, and impaired utilization of glucose and galactose that has material basis in homozygous or compound heterozygous mutations in the SLC2A2 gene on chromosome 3q26.2.
Identifier: DOID:0070562
Synonyms: FBS; glycogenosis, Fanconi type
Parent terms: is a autosomal recessive disease; is a glucose metabolism disease
Evidence codes: IEA electronic annotation

Associated genes (1):
- slc2a2 (solute carrier family 2 member 2): implicated via orthology, IEA based on SLC2A2 (Hsa)
